Relations of Homo sapiens C5orf58 in curated interaction databases, through Pathway Commons

C5orf58 interacts with EIF3I (IntAct/BioGRID) [PMID 30021884].